Disease: Ectopia Cordis
Species: Rattus norvegicus
Database: Rat Genome Database disease ontology annotations
Description: A rare developmental defect in which the heart is abnormally located partially or totally outside the THORAX. It is the result of defective fusion of the anterior chest wall. Depending on the location of the heart, ectopia cordis can be thoracic, thoracoabdominal, abdominal, and cervical.
Identifier: DOID:9005713
Parent terms: is a congenital heart disease
Evidence codes: ISO sequence orthology

Genes annotated directly (2):
- Gria3 (glutamate ionotropic receptor AMPA type subunit 3): ISO from ClinVar PMID:25741868
- Myh7 (myosin heavy chain 7): ISO from ClinVar PMID:25741868
